microRNA set: epoxide hydrolase activity (GO:0004301)
Species: Mus musculus
Database: miEAA, GO Annotations indirect mature

microRNAs (6):
- mmu-miR-494-3p
- mmu-miR-342-3p
- mmu-miR-124-3p
- mmu-miR-325-3p
- mmu-miR-377-3p
- mmu-miR-706
